Joubert Syndrome 26
Caenorhabditis elegans, Alliance of Genome Resources disease annotations

A Joubert syndrome characterized by global developmental delay and cerebellar hypoplasia that has material basis in homozygous mutation in the KIAA0556 gene on chromosome 16p12.

Identifier: DOID:0110995
Synonyms: JBTS26; KATNIP & KIAA0556-RELATED DISORDERS; KATNIP-RELATED CONDITION; KIAA0556-RELATED DISORDERS
Parent terms: is a Joubert syndrome
Evidence codes: IEA electronic annotation

Associated genes (1):
- K04F10.2 (Protein KATNIP homolog): implicated via orthology, IEA based on KATNIP (Hsa), Katnip (Mmu)
